hair follicle comedo
Mus musculus, Mouse Genome Informatics, Mammalian Phenotype annotations of single-gene genotypes

a dilated or widened hair follicle filled with keratin squamae (skin debris), bacteria, and/or sebum (oil)

Identifier: MP:0010700
Synonyms: hair follicle comedones
Parent terms: is a abnormal hair follicle morphology

Genes whose perturbation gives this phenotype (1):
- Dsc1 (desmocollin 1): Dsc1<tm1Dga>/Dsc1<tm1Dga> PMID:11714727
